# DNA ligase (ATP) activity

Organism: Dictyostelium discoideum
Source: Gene Ontology annotations
Aspect: molecular function
Evidence codes: IBA biological aspect of ancestor; IEA electronic annotation; ISS sequence or structural similarity

Catalysis of the reaction: ATP + deoxyribonucleotide(n) + deoxyribonucleotide(m) = AMP + diphosphate + deoxyribonucleotide(n+m).

Genes annotated directly (4):
- DDB_G0291872 (PARP-type zinc finger-containing protein): enables, IBA
- lig1 (DNA ligase I): enables, IEA; IBA
- lig3 (BRCT domain-containing protein): enables, IEA; IBA
- lig4 (BRCT domain-containing protein): enables, IEA; ISS; IBA; ISS PMID:16112620

Identifier: GO:0003910
Parent terms: is a DNA ligase activity
